Gene list: plasma membrane bounded cell projection morphogenesis (GO:0120039)
Species: Caenorhabditis elegans
Database: WormEnrichr library GO Biological Process 2018
Set type: genes annotated to a Gene Ontology biological process

Genes (12):
ced-10, ceh-12, cmk-1, gex-3, lin-23, mig-15, mig-2, rac-2, strd-1, tax-2, tax-4, unc-115
